Compound: AM251
Species: Homo sapiens
Database: DSigDB
Evidence: ChEMBL activity

Targets (5):
- CNR2 (cannabinoid receptor 2)
- CYP2C19 (cytochrome P450 family 2 subfamily C member 19): Potency 7943.3 nM; AC50 7943.28 nM
- CYP2C9 (cytochrome P450 family 2 subfamily C member 9): AC50 1995.26 nM; Potency 1995.3 nM
- CYP2D6 (cytochrome P450 family 2 subfamily D member 6 (gene/pseudogene)): AC50 3981.07 nM; Potency 3981.1 nM
- NPSR1 (neuropeptide S receptor 1): Potency 10000.0 nM
